neurotransmitter receptor activity involved in regulation of postsynaptic membrane potential (GO:0099529)
Danio rerio, FishEnrichr library GO Molecular Function 2018

Set type: genes annotated to a Gene Ontology molecular function

Genes (18):
- gabrg1 (gamma-aminobutyric acid type A receptor subunit gamma1)
- grik5 (glutamate ionotropic receptor kainate type subunit 5)
- gabra3 (gamma-aminobutyric acid type A receptor subunit alpha3)
- grik1b (glutamate ionotropic receptor kainate type subunit 1b)
- gabra6a (gamma-aminobutyric acid type A receptor subunit alpha6a)
- gabrg2 (gamma-aminobutyric acid type A receptor subunit gamma2)
- gabra1 (gamma-aminobutyric acid type A receptor subunit alpha1)
- gabra2a (gamma-aminobutyric acid type A receptor subunit alpha2a)
- gabra6b (gamma-aminobutyric acid type A receptor subunit alpha6b)
- grik1a (glutamate ionotropic receptor kainate type subunit 1a)
- grid1a (glutamate ionotropic receptor delta type subunit 1a)
- grik4 (glutamate ionotropic receptor kainate type subunit 4)
- gabra5 (gamma-aminobutyric acid type A receptor subunit alpha5)
- gabra4 (gamma-aminobutyric acid type A receptor subunit alpha4)
- si:ch211-251b21
- si:dkey-183j2
- grid1b (glutamate ionotropic receptor delta type subunit 1b)
- grid2 (glutamate ionotropic receptor delta type subunit 2)
